Organism: Homo sapiens
Source: Enrichr library CellMarker Augmented 2021
Set type: marker genes of a cell type
Resource: http://biocc.hrbmu.edu.cn/CellMarker/

Genes (102):
- FPR1 (formyl peptide receptor 1)
- VSIG4 (V-set and immunoglobulin domain containing 4)
- S100A8 (S100 calcium binding protein A8)
- CSF3R (colony stimulating factor 3 receptor)
- CD93 (CD93 molecule)
- CD68 (CD68 molecule)
- MS4A7 (membrane spanning 4-domains A7)
- CSF2RB (colony stimulating factor 2 receptor subunit beta)
- FCGR2A (Fc gamma receptor IIa)
- AIF1 (allograft inflammatory factor 1)
- MNDA (myeloid cell nuclear differentiation antigen)
- FGR (FGR proto-oncogene, Src family tyrosine kinase)
- CD86 (CD86 molecule)
- AQP9 (aquaporin 9)
- CLEC4A (C-type lectin domain family 4 member A)
- TREM1 (triggering receptor expressed on myeloid cells 1)
- SIGLEC9 (sialic acid binding Ig like lectin 9)
- FCGR1CP (Fc gamma receptor Ic, pseudogene)
- CLEC12A (C-type lectin domain family 12 member A)
- FCN1 (ficolin 1)
- CD300C (CD300c molecule)
- STAB1 (stabilin 1)
- HK3 (hexokinase 3)
- S100A9 (S100 calcium binding protein A9)
- SLC11A1 (solute carrier family 11 member 1)
- C1orf162 (chromosome 1 open reading frame 162)
- ITGAX (integrin subunit alpha X)
- CLEC4D (C-type lectin domain family 4 member D)
- SIRPA (signal regulatory protein alpha)
- CCR1 (C-C motif chemokine receptor 1)
- MYO1F (myosin IF)
- CD300LB (CD300 molecule like family member b)
- MARCO (macrophage receptor with collagenous structure)
- SIGLEC7 (sialic acid binding Ig like lectin 7)
- TLR2 (toll like receptor 2)
- LILRA6 (leukocyte immunoglobulin like receptor A6)
- LILRB3 (leukocyte immunoglobulin like receptor B3)
- CSF1R (colony stimulating factor 1 receptor)
- FPR2 (formyl peptide receptor 2)
- NFAM1 (NFAT activating protein with ITAM motif 1)
- SIGLEC5 (sialic acid binding Ig like lectin 5)
- FCGR3A (Fc gamma receptor IIIa)
- CLEC7A (C-type lectin domain containing 7A)
- P2RY13 (purinergic receptor P2Y13)
- CD300LF (CD300 molecule like family member f)
- MS4A4A (membrane spanning 4-domains A4A)
- FCGR3B (Fc gamma receptor IIIb)
- LILRA5 (leukocyte immunoglobulin like receptor A5)
- LYZ (lysozyme)
- SIGLEC14 (sialic acid binding Ig like lectin 14)
- ADORA3 (adenosine A3 receptor)
- MPEG1 (macrophage expressed 1)
- SIRPB1 (signal regulatory protein beta 1)
- NCF1C (neutrophil cytosolic factor 1C (pseudogene))
- RNASE6 (ribonuclease A family member 6)
- CLEC10A (C-type lectin domain containing 10A)
- MS4A6A (membrane spanning 4-domains A6A)
- C3AR1 (complement C3a receptor 1)
- FCGR1BP (Fc gamma receptor Ib, pseudogene)
- PILRA (paired immunoglobin like type 2 receptor alpha)
- NCF4 (neutrophil cytosolic factor 4)
- SIRPB2 (signal regulatory protein beta 2)
- TLR8 (toll like receptor 8)
- FCGR2C (Fc gamma receptor IIc (gene/pseudogene))
- SIRPD (signal regulatory protein delta)
- CTSS (cathepsin S)
- MS4A14 (membrane spanning 4-domains A14)
- LY86 (lymphocyte antigen 86)
- ITGAM (integrin subunit alpha M)
- SIGLEC1 (sialic acid binding Ig like lectin 1)
- CD14 (CD14 molecule)
- IGSF6 (immunoglobulin superfamily member 6)
- LRRC25 (leucine rich repeat containing 25)
- CEACAM4 (CEA cell adhesion molecule 4)
- NCF2 (neutrophil cytosolic factor 2)
- CYBB (cytochrome b-245 beta chain)
- FCER1G (Fc epsilon receptor Ig)
- FCGR1A (Fc gamma receptor Ia)
- CD163 (CD163 molecule)
- TFEC (transcription factor EC)
- TBXAS1 (thromboxane A synthase 1)
- FGL2 (fibrinogen like 2)
- OSCAR (osteoclast associated Ig-like receptor)
- TYROBP (transmembrane immune signaling adaptor TYROBP)
- LILRA2 (leukocyte immunoglobulin like receptor A2)
- LILRB2 (leukocyte immunoglobulin like receptor B2)
- HCK (HCK proto-oncogene, Src family tyrosine kinase)
- LILRA1 (leukocyte immunoglobulin like receptor A1)
- LILRA3 (leukocyte immunoglobulin like receptor A3)
- FOLR2 (folate receptor beta)
- PTAFR (platelet activating factor receptor)
- ADGRE3 (adhesion G protein-coupled receptor E3)
- SPI1 (Spi-1 proto-oncogene)
- CLEC5A (C-type lectin domain containing 5A)
- NLRC4 (NLR family CARD domain containing 4)
- CD33 (CD33 molecule)
- C1QA (complement C1q A chain)
- RNASE2 (ribonuclease A family member 2)
- LILRB4 (leukocyte immunoglobulin like receptor B4)
- S100A12 (S100 calcium binding protein A12)
- C5AR1 (complement C5a receptor 1)
- TLR4 (toll like receptor 4)

Set: Monocyte:Undefined
